Organism: Caenorhabditis elegans
Source: WormEnrichr library GO Cellular Component 2018
Set type: genes annotated to a Gene Ontology cellular component

Genes (15):
- let-721 (Electron transfer flavoprotein-ubiquinone oxidoreductase, mitochondrial)
- coq-2 (4-hydroxybenzoate polyprenyltransferase, mitochondrial)
- timm-17B.2 (Translocase, Inner Mitochondrial Membrane)
- haf-1 (HAlF transporter (PGP related))
- mcu-1 (Calcium uniporter protein, mitochondrial)
- C14C10.1 (Phosphate carrier protein, mitochondrial)
- C33F10.12 (Phosphate carrier protein, mitochondrial)
- Y53F4B.14 (Protein PET100 homolog, mitochondrial;TPX2 domain-containing protein)
- F01G4.6 (Phosphate carrier protein, mitochondrial)
- emre-1 (Essential MCU regulator, mitochondrial)
- mpc-1 (putative mitochondrial pyruvate carrier 1)
- mpc-2 (putative mitochondrial pyruvate carrier 2)
- timm-23 (Mitochondrial import inner membrane translocase subunit TIM23)
- T05F1.8 (Phosphate carrier protein, mitochondrial)
- timm-17B.1 (putative mitochondrial import inner membrane translocase subunit tim-17B.1)

Gene set: intrinsic component of mitochondrial inner membrane (GO:0031304)
